Organism: Homo sapiens
Source: miEAA, miRBase Seed family mature

microRNAs (1):
hsa-miR-8078

microRNA set: GUCUAGG
